# GO0051302 regulation of cell division

Organism: Homo sapiens
Source: miEAA, miRWalk GO mature

microRNAs (22):
hsa-miR-132-3p, hsa-miR-1226-3p, hsa-miR-1180-3p, hsa-miR-29b-3p, hsa-miR-106b-3p, hsa-miR-23b-3p, hsa-miR-18a-3p, hsa-miR-186-5p, hsa-miR-744-5p, hsa-miR-92a-3p, hsa-miR-183-5p, hsa-miR-196a-5p, hsa-miR-877-5p, hsa-miR-124-3p, hsa-miR-324-3p, hsa-miR-18a-5p, hsa-miR-484, hsa-miR-324-5p, hsa-miR-196b-5p, hsa-miR-296-3p, hsa-let-7e-5p, hsa-miR-30c-2-3p
